Organism: Arabidopsis thaliana
Source: Gene Ontology annotations
Aspect: biological process
Evidence codes: IEA electronic annotation

Genes annotated directly: involved in, IEA (5):
PUT1, PUT2, PUT4, PUT5, RMV1

GO term: polyamine transmembrane transport
The process in which a polyamine macromolecule is transported across a membrane.
Identifier: GO:1902047
Parent terms: is a polyamine transport; is a transmembrane transport
